# ectodermal dysplasia 13

Organism: Danio rerio
Source: Alliance of Genome Resources disease annotations
Evidence codes: IEA electronic annotation

An ectodermal dysplasia characterized by severe oligodontia accompanied by anomalies of hair and skin that has material basis in homozygous or compound heterozygous mutation in the KREMEN1 gene on chromosome 22q12.1.

Associated genes (1):
- kremen1 (kringle containing transmembrane protein 1): implicated via orthology, IEA based on KREMEN1 (Hsa)

Identifier: DOID:0111650
Synonyms: ECTD13; ectodermal dysplasia 13, hair/tooth type; KREMEN1-RELATED DISORDER
Parent terms: is a autosomal recessive disease; is a ectodermal dysplasia
